# TNIK (TRAF2 and NCK interacting kinase)

Organism: Homo sapiens
Source: KEA3, STRING library
Content: functional partners from STRING

Associated proteins (684):
CACNB4, TSC22D1, NOTCH2NLA, SPAG16, LIMS3, KTN1, HSPE1-MOB4, MPV17L, NFKB1, NINJ2, RAPGEF2, BMS1, PMS1, MAPK8, GMPS, TCF7L2, GTPBP3, RBM27, PLEKHA5, EPB41L2, COL25A1, RHOU, SOS1, SBF1, MORN4,
TNIP2, LRRC14B, CNP, MYBBP1A, MOB4, ARAP2, CHMP4C, SRGAP3, KRT10-AS1, NRBP1, ATF4, LPCAT1, LZTS3, CCND1, MYL6, UBE3A, BEX5, MAP3K14, MATCAP2, GOLGA4, JADE1, BRSK1, MTSS2, NBEA, TRAF5,
LGR5, DDX18, TAFA4, MPHOSPH8, ZCCHC12, SLITRK5, DYNC1H1, NPAS2, GRIN1, SIL1, CCNG1, RSPH10B, TSC22D2, PTEN, MYC, POLR2K, AKNAD1, PDE4D, MYH10, LNX1, CFAP70, RIMBP2, SORBS2, SIPA1L1, FKBP1B,
PTPRF, TNR, SYNJ1, ARHGEF40, NOS1, CENPF, IL18R1, TIPE1, DPYSL2, TRIM46, FZD1, MATR3, OR11L1, STK26, AXIN2, CRYAB, WWC1, CEP350, HADHB, ANKRD2, MAP4K2, LONRF2, DHX29, JPH2, TNFAIP8,
TP53BP1, FANCB, PDE4A, NCK1, N4BP3, PPP1CC, OSCP1, NLK, NCOR2, CREB1, BRD8, INA, PRKAR2A, CRB1, GTF3C4, IGSF3, DVL3, IQGAP2, DLG2, ACVR1C, LZTS2, SLC7A1, NFKB2, CELSR2, DIXDC1,
DTNBP1, DLG5, CRY1, ADGRL3, TAB2, RIPK4, ANKRD44, GPR160, ZNF706, UXS1, NEFM, AGPAT1, BICD2, ZBED6, ARRB2, CAP1, ALDOA, APOL3, GPR146, SAG, DDO, TAOK3, GRB2, EDIL3, ALS2,
TBC1D8, TAOK1, MTFR1L, GRIA2, LZTS1, BTNL9, C16orf89, SHISA7, PPIC, TJP1, SYNE1, GRIA3, CTBP2, KRAS, ABI1, EEF2K, BRD2, ACVR1, AP2A1, NOP56, JAG2, SYNE2, PEX6, CDC42, IFT54,
AP2S1, TUBB2A, RAB11A, EZR, EML5, GRIN2B, HS2ST1, MAP3K10, ANKHD1, RNF149, STRN4, PDE4B, RHOA, SRGAP2, DIRAS1, DAZAP1, MYOC, FSCN1, TRIM2, IL1RAPL1, FTSJ3, ZMIZ2, GUCY1A2, RBBP9, GRIK2,
TLK2, NEURL4, HSDL1, TMEM127, CROT, FGFR1, PIK3CA, IGSF10, PILRA, NCOA7, CAMK2G, SUPT16H, NRXN1, GAS2L2, UBN2, TBC1D9B, MAP3K1, WDFY3, DCHS1, DGKI, RHOC, LATS2, PRKAR1B, INVS, FBXL2,
YLPM1, MYRF, ARHGAP31, CTNNB1, CTBP1, NOTCH3, NCKAP1, DCLK1, TCF7, FLNB, MYCBP2, BMPR1A, JAG1, ABL1, PIF1, SRPK2, SRPK1, CHAF1A, LEMD2, ARRB1, TRAF3IP2, MTPAP, PPP1R27, ALS2CL, NEDD4L,
NRBP2, NOTCH1, IKBKB, LSG1, FBXO31, SYNGAP1, WIZ, ANGPTL1, TNF, KRT23, NOS3, TRMT6, CGREF1, PCIF1, RIT1, STRIP1, IL1R2, CDC73, PAF1, DCHS2, ERBB4, KCTD9, RAP2C, JARID2, TRIM28,
DLG1, MORN1, JUNB, CDH1, UACA, IL1RAPL2, TRAF7, CIT, DDX55, TRIL, ARAP1, PTPRS, RSU1, CCPG1, NRG1, ATP6V1A, ARCN1, PPP2R1A, PKIB, FKBP1C, PLEKHG4B, TNFRSF1A, CAMK2B, CSMD2, DLGAP1,
EREG, NCK2, CAPRIN1, GYS1, TRAF6, P4HA1, AREG, GAS2L1, TRAF2, RCOR2, AGRN, TOGARAM1, RALA, BRD7, MAP3K11, ARHGAP18, TM4SF19, TRIM3, KIAA1217, SHC3, PAFAH1B1, RHOJ, DEGS1, OSBPL3, RNF151,
RASGEF1A, TRIO, BTBD19, DOCK11, POC1B, PPP2R5D, AJUBA, BCR, JPH4, DNER, PPP1CA, SRGAP1, CFAP97, XAF1, DRD2, DISC1, DNM1, PRKCA, EDA, PELI2, PRKCB, CACNA2D1, DAO, DDX47, GAPDH,
ZIC2, KCNK6, TRAF3, NTF3, EHMT1, FLOT2, SNIP1, CCNE1, GCN1, GLG1, MAP2K7, IL33R, CHD3, COMT, ARVCF, FAM110B, TGFBR1, PPP1R12B, ERBB3, AGAP2, CD81, RSRC1, CNN3, NDEL1, DCTN5,
TYMS, PAK5, MAPK1, P3H1, CLASP2, KMT2B, MAPK10, TRAF4, RAB11B, GPHN, A1BG-AS1, PRPSAP2, CTTNBP2NL, STRN, ZNF518A, FCGBP, APPL2, ADAT3, PHLPP1, HNF4A, GRM2, GOSR1, FBXL12, CDH2, IL1RAP,
CRB2, CLU, CCDC88A, CSNK1A1L, SNAP91, EGFR, SNX6, PPP1R3D, IL20RA, FMO2, PURA, VAT1L, GRID2, TAF5, TBKBP1, YPEL4, PPIB, DSTN, ADAM7, JPH3, CASK, PTPRD, CLASP1, SPTBN1, CACNA1C,
SLC3A2, CELF5, NSF, GPC1, ATF5, DGKZ, CAP2, PTPRE, TNKS, ARHGAP15, DDX31, MSANTD2, PRSS23, SLC12A2, STK17A, ANK2, MCPH1, FMO5, FKBP1A, AADACL4, PDE4DIP, NFXL1, TSHZ1, MAP2K6, SRPK3,
ARHGAP29, TXN, FAIM2, KIF2C, GRIA4, SMARCA4, TMC5, TESC, CPT1A, SH3GL2, CEP63, BMPR1B, GAK, ZMYM2, KIF5C, TMEM259, LIMS2, TRAF1, TCF4, LMNB2, MYO5A, PATJ, C1QL3, CRY2, TRADD,
PABPC5, EFTUD2, DOCK7, MXRA5, CALCOCO1, FMR1, RAC2, CAMK2A, POLDIP3, JUND, ARHGEF2, ACVR1B, FBXO3, NGEF, EYS, PCM1, RNF180, NOVA2, ATP6V1B2, SHANK2, RSPH10B2, DLG3, SIGIRR, GRIA1, STK11,
AGAP1, RNF41, NLGN2, RAP1A, MGA, AXIN1, JPH1, PDLIM1, MYADM, FSCN2, LRRC7, LEF1, KLRG2, HSPA12A, CACNB1, KIF2A, GRM8, TNRC18, GSN, NDE1, PCDH8, EFNB2, NAT10, HIPK2, FOXP2,
RAP2A, ZMYND11, LIMS4, EGFL7, PRORP, CPNE1, MAP4K5, BICD1, CDKN2A, RIMS1, CTNND1, KMT2D, CACNA1E, IQSEC1, RCOR1, ARR3, PRICKLE1, RAP2B, MAP2K4, DNAJA3, PRKAA1, TANC1, AHNAK, GSK3B, SPTAN1,
PRKACA, CACNA1A, RHOB, TAOK2, C1QL2, CABIN1, SRP72, GRM5, ANK3, SULT1E1, DDX10, MAGI2, DVL1, ARHGAP32, PORCN, DNAJA1, DLG4, TSHZ3, LDB1, PRKCG, MORN3, PROM1, MORN5, RASGEF1C, ARID4B,
MAPK3, SFRP4, C3orf70, ACTR1A, GRIN2A, UTP4, SPTBN2, WNT3A, TRIM52, HIRA, PLD1, ILK, MAP4K4, FMNL2, MAP3K5, ROBO2, NEDD4, RHOBTB3, MAP2K3, LRP5, GTPBP4, DST, KALRN, TWNK, RALGDS,
SARM1, DNAJC6, TRIP6, MAPK9, LONRF3, NRXN3, NOTCH2, JUN, HRAS, MAP7D1, LRP6, BCL11B, CNKSR2, CD70, LPP, ROBO1, TBL1XR1, LTV1, MACF1, CACNG2, AKAP9, AP3D1, TBC1D31, CFLAR, RAC3,
DNAH9, APC, CLDN7, MMAB, SKA2, TAF6, SHANK1, CNN2, RAC1, EPCAM, BRD3, WASF1, TCF7L1, SEPTIN1, TANC2, GATAD2B, MAMDC2, FKBP15, LDB2, SLC6A17, LHCGR, CHD8, ZEB2, ANKRD17, EHMT2,
PDZRN3, NFKBIA, KIF26B, FERRY3, WNT2, ZC3H4, LIMS1, DTNA, GIT1, ERBB2, RSPH1, CTXN3, MAP3K9, NCOA6, UBN1, LATS1, DVL2, CTNND2, KSR2, CERK, MAP3K7, MAPK14, SART1, PDZD2, ADNP,
PDZRN4, MAP3K21, PALS1, TSG101, TUBB2B, RALB, ZMIZ1, STRN3, RASGEF1B
